microRNA set: NONHSAG031667
Species: Homo sapiens
Database: miEAA, NPInter mature

microRNAs (2):
- hsa-miR-129-5p
- hsa-miR-338-3p
